# Absent Epididymis MP:0004727

Organism: Mus musculus
Source: Enrichr library MGI Mammalian Phenotype Level 4 2024
Set type: genes associated with a phenotype
Resource: http://www.informatics.jax.org/

Genes (9):
- Ar (androgen receptor)
- Emx2 (empty spiracles homeobox 2)
- Gata2 (GATA binding protein 2)
- Gja10 (gap junction protein, alpha 10)
- Kiss1r (KISS1 receptor)
- Nhlh2 (nescient helix loop helix 2)
- Pax2 (paired box 2)
- Pax8 (paired box 8)
- Wnt9b (WNT family member 9B)
